positive regulation of cytoplasmic translation
Xenopus tropicalis, Gene Ontology annotations

Any process that activates or increases the frequency, rate or extent of cytoplasmic translation.

Identifier: GO:2000767
Parent terms: is a positive regulation of translation; is a regulation of cytoplasmic translation
Regulates: positively regulates cytoplasmic translation
Aspect: biological process
Evidence codes: IBA biological aspect of ancestor; ISS sequence or structural similarity

Genes annotated directly (2):
- cnbp (CCHC-type zinc finger nucleic acid binding protein): involved in, IBA
- lin28a (lin-28 homolog A): acts upstream of or within, ISS
